# dolichol-linked oligosaccharide biosynthetic process

Organism: Gallus gallus
Source: Gene Ontology annotations
Aspect: biological process
Evidence codes: IBA biological aspect of ancestor; IEA electronic annotation; ISS sequence or structural similarity

The chemical reactions and pathways resulting in the formation of dolichol-linked oligosaccharide, usually by a stepwise addition of glycosyl chains to endoplasmic reticulum membrane-bound dolichol-P.

Genes annotated directly (3):
- DPM1 (dolichyl-phosphate mannosyltransferase subunit 1, catalytic): involved in, IBA
- ALG14 (ALG14 UDP-N-acetylglucosaminyltransferase subunit): involved in, IEA; IBA
- ALG6 (ALG6, alpha-1,3-glucosyltransferase): involved in, ISS; IBA

Genes annotated directly: involved in, IEA (6):
A0A1L1RT72, ALG10, ALG13, ALG9, DPAGT1, RFT1

Genes annotated directly: involved in, IBA; IEA (5):
ALG2, ALG5, ALG8, SRD5A3, ALG11

Further genes annotated to more specific terms (2):
DHDDS NUS1

Identifier: GO:0006488
Synonyms: dolichol-linked oligosaccharide anabolism; dolichol-linked oligosaccharide biosynthesis; dolichol-linked oligosaccharide formation; dolichol-linked oligosaccharide synthesis; N-linked glycan precursor biosynthesis; N-linked glycan precursor biosynthetic process
Parent terms: is a carbohydrate derivative biosynthetic process; part of protein N-linked glycosylation
Child terms with annotated genes: dolichyl diphosphate biosynthetic process (2)
